iModulon: entC/ubiC KO iModulon
Species: Escherichia coli K-12 MG1655
Database: iModulonDB, dataset modulome
Function: entC/ubiC KO and compensatory sad up-regulation
Category: Energy Metabolism
Method: independent component analysis of an RNA expression compendium
Expression variance explained: 0.11%

Member genes:
- entC (b0593): isochorismate synthase EntC [Coenzyme transport and metabolism]
- menF (b2265): isochorismate synthase MenF [Coenzyme transport and metabolism]
- ubiC (b4039): chorismate lyase [Coenzyme transport and metabolism]
